Organism: Mus musculus
Source: Mouse Genome Informatics, Mammalian Phenotype annotations of single-gene genotypes

Genes whose perturbation gives this phenotype (4):
- Fgf3 (fibroblast growth factor 3): Fgf3<tm1Mrc>/Fgf3<tm1Mrc> PMID:17855431; Fgf3<tm1.1Sms>/Fgf3<tm1.1Sms> PMID:17855431
- Gata3 (GATA binding protein 3): Gata3<tm1Gsv>/Gata3<tm1Gsv> PMID:11135239; Gata3<tm2Gsv>/Gata3<tm2Gsv> PMID:11135239
- Gbx2 (gastrulation brain homeobox 2): Gbx2<tm1.1Mrt>/Gbx2<tm1.1Mrt> PMID:15829521
- Hoxa1 (homeobox A1): Hoxa1<tm1Ipc>/Hoxa1<tm1Ipc> PMID:11528388

Phenotype: absent common crus
absence of the united, nonampullary ends of the superior and posterior semicircular ducts in the inner ear
Identifier: MP:0004923
Synonyms: absent common crus of semicircular ducts; absent common membranous limb of membranous semicircular ducts; absent crus membranaceum commune ductuum semicircularium
Parent terms: is a abnormal common crus morphology
